# heme oxygenase (decyclizing) activity

Organism: Pseudomonas aeruginosa PAO1
Source: Gene Ontology annotations
Aspect: molecular function
Evidence codes: IEA electronic annotation

Catalysis of the reaction: heme b + 3 O2 + 3 reduced [NADPH-hemoprotein reductase] = biliverdin + CO + Fe2+ + H+ + 3 H2O + 3 oxidized [NADPH-hemoprotein reductase].

Genes annotated directly (2):
- bphO (heme oxygenase BphO): enables, IEA
- pigA: enables, IEA

Identifier: GO:0004392
Synonyms: haem oxygenase (decyclizing) activity
Parent terms: is a oxidoreductase activity, acting on paired donors, with incorporation or reduction of molecular oxygen, reduced flavin or flavoprotein as one donor, and incorporation of one atom of oxygen
